Organism: Homo sapiens
Source: Gene Ontology annotations
Aspect: biological process
Evidence codes: IDA direct assay; IMP mutant phenotype; TAS traceable author statement

Genes annotated directly (3):
- RAB10 (RAB10, member RAS oncogene family): involved in, IDA PMID:30398148
- LRRK2 (leucine rich repeat kinase 2): involved in, TAS PMID:30398148
- KATNIP (katanin interacting protein): involved in, IMP PMID:26714646

GO term: negative regulation of motile cilium assembly
Any process that stops, prevents or reduces the frequency, rate or extent of motile cilium assembly.
Identifier: GO:1905504
Parent terms: is a negative regulation of cilium assembly; is a regulation of motile cilium assembly
Regulates: negatively regulates motile cilium assembly
